Disease: autosomal recessive intellectual developmental disorder 64
Species: Homo sapiens
Database: Alliance of Genome Resources disease annotations
Description: An autosomal recessive intellectual developmental disorder that has material basis in homozygous mutation in the LINGO1 gene on chromosome 15q24.
Identifier: DOID:0081225
Synonyms: INTELLECTUAL DISABILITY, AUTOSOMAL RECESSIVE 64; LINGO1-RELATED CONDITION; Mental Retardation, Autosomal Recessive 64; MRT64
Parent terms: is a autosomal recessive intellectual developmental disorder
Evidence codes: IAGP association of genotype and phenotype

Associated genes (1):
- LINGO1 (leucine rich repeat and Ig domain containing 1): implicated, IAGP
